VSTM2L (Homo sapiens): relations recorded in MSigDB transcription factor motif sets

VSTM2L has its expression controlled by CDC5L; ESRRA; GFI1; LEF1.